Disease: Fuchs' endothelial dystrophy
Species: Mus musculus
Database: Alliance of Genome Resources disease annotations
Description: A corneal dystrophy characterized by accumulation of focal outgrowths (guttae) and thickening of Descemet's membrane, leading to corneal edema and loss of vision.
Identifier: DOID:11555
Synonyms: FCED; Fuch's endothelial dystrophy; Fuch endothelial dystrophy; Fuchs atrophy; Fuchs corneal dystrophy; Fuchs dystrophy
Parent terms: is a corneal endothelial dystrophy
Evidence codes: IEA electronic annotation; TAS traceable author statement

Associated genes (9):
- Agbl1 (ATP/GTP binding protein-like 1): implicated via orthology, IEA based on AGBL1 (Hsa)
- C3 (complement component 3): marker via orthology, IEA based on C3 (Hsa)
- Cdkn1a (cyclin dependent kinase inhibitor 1A): marker via orthology, IEA based on CDKN1A (Hsa)
- Clu (clusterin): marker via orthology, IEA based on CLU (Hsa)
- Col8a2 (collagen, type VIII, alpha 2): implicated, TAS (Col8a2<tm2.1Asj>) PMID:7698753; TAS (Col8a2<tm1.1Asj>) PMID:23422828; TAS (Col8a2<tm1.1Asj>) PMID:22002996 | implicated via orthology, IEA based on COL8A2 (Hsa)
- Loxhd1 (lipoxygenase homology domains 1): implicated via orthology, IEA based on LOXHD1 (Hsa)
- Slc4a11 (solute carrier family 4, sodium bicarbonate transporter-like, member 11): implicated via orthology, IEA based on SLC4A11 (Hsa)
- Tcf4 (transcription factor 4): implicated via orthology, IEA based on TCF4 (Hsa)
- Zeb1 (zinc finger E-box binding homeobox 1): implicated via orthology, IEA based on ZEB1 (Hsa)

Shown not to apply (1):
- Col8a2 : not implicated, TAS (Col8a2<Aca23>) PMID:19578028
